Organism: Aspergillus nidulans FGSC A4
Source: Gene Ontology annotations
Aspect: molecular function
Evidence codes: IBA biological aspect of ancestor; IEA electronic annotation

Genes annotated directly (1):
- ANIA_00163: enables, IBA; IEA

GO term: Rho GDP-dissociation inhibitor activity
Prevents the dissociation of GDP from the small GTPase Rho, thereby preventing GTP from binding.
Identifier: GO:0005094
Parent terms: is a GDP-dissociation inhibitor activity
